hypersensitivity (GO:0002524)
Mus musculus, miEAA, GO Annotations indirect mature

microRNAs (1):
mmu-miR-15a-5p
